Phenotype: mid larval lethal
Species: Caenorhabditis elegans
Database: WormBase phenotype annotations
Description: Animals die in between the early and late larval stages. In C. elegans, this occurs during the L2- L3 larval stages of the life cycle.
Identifier: WBPhenotype:0000116
Parent terms: is a larval lethal
Child terms with annotated genes: L2 lethal (3); L3 lethal (3)

Genes whose perturbation gives this phenotype (126):
- let-325: (allele) WB:WBVar00242201
- sem-3: (allele) WB:WBVar00242199
- let-651: (allele) WBPaper00001522; (allele) WB:WBVar00241967
- let-470: (allele) WBPaper00001474
- ubl-5 (Ubiquitin-like protein 5): (allele) WBPaper00064758
- aars-2 (Alanine--tRNA ligase, cytoplasmic): (allele) WBPaper00003985; (allele) WB:WBVar01429500
- let-335: (allele) WBPaper00001474
- let-754 (Adenylate kinase): (allele) WB:WBVar00242378
- let-622: (allele) WBPaper00003985
- dhc-1 (Dynein heavy chain, cytoplasmic): (allele) WBPaper00003985
- let-444: (allele) WBPaper00001474
- let-322: (allele) WBPaper00001303
- let-765 (Protein strawberry notch homolog): (allele) WB:WBVar00242383
- lin-40 (DIOX_N domain-containing protein;ELM2 domain-containing protein): (allele) WBPaper00001474; (allele) WBPaper00004174
- let-157: (allele) WBPaper00003985
- let-337: (allele) WBPaper00001474
- let-586: (allele) WBPaper00003985
- let-155: (allele) WBPaper00003985
- let-272: (allele) WB:WBVar00088634
- let-345: (allele) WBPaper00001474
- let-340: (allele) WBPaper00001474
- let-353: (allele) WBPaper00003985
- vps-34 (Phosphatidylinositol 3-kinase catalytic subunit type 3): (allele) WBPaper00003985
- let-111: (allele) WBPaper00003985
- let-502 (Rho-associated protein kinase let-502): (allele) WBPaper00003985; (allele) WB:WBVar01429505; (allele) WB:WBVar01429506
- let-405: (allele) WBPaper00001474
- let-363 (Target of rapamycin homolog): (allele) WBPaper00003985
- let-401: (allele) WBPaper00001474
- lin-3 (EGF-like domain-containing protein;Protein lin-3): (allele) WBPaper00001522
- let-117: (allele) WBPaper00003985
- let-398: (allele) WBPaper00003985
- let-141: (allele) WBPaper00003985
- let-375: (allele) WBPaper00003985
- let-72: (allele) WB:WBVar00241866
- nhr-23 (Nuclear hormone receptor family member nhr-23): (allele) WB:WBVar00146474
- nuo-2 (NADH dehydrogenase): (allele) WBPaper00003985
- let-338: (allele) WBPaper00004174
- let-629: (allele) WBPaper00003985
- let-539: (allele) WB:WBVar00146716
- let-149: (allele) WBPaper00003985
- let-346: (allele) WBPaper00001474
- let-852: (allele) WB:WBVar00051392
- let-307: (allele) WBPaper00001040
- let-437: (allele) WBPaper00004174
- let-348: (allele) WBPaper00001474
- let-637: (allele) WBPaper00003985
- mars-1 (Methionine--tRNA ligase, cytoplasmic;tRNA-binding domain-containing protein): (allele) WBPaper00000592; (allele) WBPaper00001040; (allele) WBPaper00001522
- let-647: (allele) WBPaper00003985
- let-339: (allele) WBPaper00001474
- let-448: (allele) WBPaper00004174
- let-641: (allele) WBPaper00003985
- let-630 (Small ribosomal subunit protein mS39): (allele) WBPaper00003985
- let-63: (allele) WBPaper00000592; (allele) WBPaper00001522
- ahcy-1 (Adenosylhomocysteinase): (allele) WBPaper00003985; (allele) WB:WBVar00146465
- let-421: (allele) WBPaper00001474
- let-49 (Mediator of RNA polymerase II transcription subunit 7): (allele) WB:WBVar00248708
- let-334: (allele) WBPaper00001474
- let-344: (allele) WBPaper00004174
- let-275: (allele) WB:WBVar00088636
- let-609: (allele) WBPaper00003985
- let-414: (allele) WBPaper00001474
- let-526 (ARID domain-containing protein): (allele) WBPaper00003985
- let-102: (allele) WBPaper00003985
- let-308: (allele) WBPaper00001040
- let-546: (allele) WBPaper00003985
- let-411: (allele) WBPaper00001474
- let-856: (allele) WB:WBVar00051447
- let-119: (allele) WBPaper00003985
- let-122: (allele) WBPaper00003985
- let-722: (allele) WB:WBVar00242351
- let-91: (allele) WBPaper00001522
- let-343: (allele) WBPaper00001474
- let-406: (allele) WBPaper00001474
- let-96: (allele) WBPaper00001040
- let-501: (allele) WB:WBVar00146604
- let-737: (allele) WB:WBVar00242318
- unc-11 (Phosphatidylinositol-binding clathrin assembly protein unc-11): (allele) WBPaper00003985
- let-93: (allele) WB:WBVar00241876
- hcp-6 (Condensin-2 complex subunit hcp-6): (allele) WBPaper00003985
- ketn-1 (Kettin homolog): (allele) WBPaper00001474
- let-535: (allele) WB:WBVar00146720
- let-459: (allele) WBPaper00001474
- let-422: (allele) WBPaper00001474
- let-579: (allele) WBPaper00003985
- let-426: (allele) WBPaper00001474
- let-135: (allele) WBPaper00003985
- let-137: (allele) WBPaper00003985
- let-326: (allele) WBPaper00001474
- let-621: (allele) WBPaper00003985
- let-642: (allele) WBPaper00003985
- let-342: (allele) WBPaper00001474
- let-472: (allele) WBPaper00001474
- let-628: (allele) WBPaper00003985
- dbr-1 (Lariat debranching enzyme): (allele) WBPaper00003985
- let-142: (allele) WBPaper00003985
- let-315: (allele) WBPaper00001303
- let-59: (allele) WBPaper00000499
- let-404: (allele) WBPaper00001474
- lin-49 (Protein lin-49): (allele) WB:WBVar00241973
- let-652: (allele) WBPaper00001522
- let-374: (allele) WBPaper00003985
- chk-1 (Serine/threonine-protein kinase chk-1): (allele) WB:WBVar00249960
- let-410: (allele) WBPaper00001474
- let-356: (allele) WBPaper00003985
- let-402: (allele) WBPaper00001474
- let-70 (Ubiquitin-conjugating enzyme E2 2): (allele) WB:WBVar00241862
- let-132: (allele) WBPaper00003985
- let-60 (Ras protein let-60): (allele) WBPaper00000592
- let-351: (allele) WBPaper00003985
- let-619: (allele) WBPaper00003985
- let-56: (allele) WBPaper00000592; (allele) WBPaper00001040
- let-442: (allele) WBPaper00001474
- mct-6 (Major facilitator superfamily (MFS) profile domain-containing protein): (allele) WB:WBVar00251447
- let-419: (allele) WBPaper00001474
- let-583: (allele) WBPaper00003985
- let-331: (allele) WBPaper00001474
- pst-1 (Adenosine 3'-phospho 5'-phosphosulfate transporter 1): (allele) WBPaper00001474
- let-139: (allele) WBPaper00003985
- let-645: (allele) WBPaper00003985
- unc-70 (Spectrin beta chain): (allele) WBPaper00001474
- let-114: (allele) WBPaper00003985
- let-623: (allele) WBPaper00003985
- let-454: (allele) WBPaper00001474
- let-592: (allele) WBPaper00003985
- let-639: (allele) WBPaper00003985
- let-423: (allele) WBPaper00001474

Further genes annotated to more specific terms (5):
- hut-1 (UAA transporter)
- pop-1 (Protein pop-1)
- pros-1 (Homeobox protein prospero homolog 1)
- vha-5 (V-type proton ATPase 116 kDa subunit a 2)
- W10C8.17 (ncRNA)
